Gene list: FLUVASTATIN
Species: Homo sapiens
Database: Harmonizome dataset DGIdb Drug Targets 2026
Link: https://dgidb.org/results?searchType=drug&searchTerms=FLUVASTATIN
Set type: drug
Association: protein-drug associations by data aggregation and curation
Measurement: association by data aggregation

Genes (7):
- LIPC (lipase C, hepatic type)
- CETP (cholesteryl ester transfer protein)
- APOE (apolipoprotein E)
- HMGCR (3-hydroxy-3-methylglutaryl-CoA reductase)
- HLA-DRB1 (major histocompatibility complex, class II, DR beta 1)
- ABCB1 (ATP binding cassette subfamily B member 1)
- CYP3A4 (cytochrome P450 family 3 subfamily A member 4)
